# monoatomic cation channel activity

Organism: Xenopus laevis
Source: Gene Ontology annotations
Aspect: molecular function
Evidence codes: IEA electronic annotation

Enables the energy-independent facilitated diffusion of a monoatomic cation through a transmembrane aqueous pore or channel.

Genes annotated directly: enables, IEA (8):
- mcoln1.L (mucolipin TRP cation channel 1 L homeolog)
- mcoln2.L (mucolipin TRP cation channel 2 L homeolog)
- mcoln3.L (mucolipin TRP cation channel 3 L homeolog)
- mcoln3.S (mucolipin TRP cation channel 3 S homeolog)
- nalcn.S (sodium leak channel, non selective S homeolog)
- scn1a.S (sodium channel, voltage gated, type I alpha subunit S homeolog)
- scn5a.L (sodium channel, voltage gated, type V alpha subunit L homeolog)
- scn5a.S (sodium channel, voltage gated, type V alpha subunit S homeolog)

Further genes annotated to more specific terms (217):
asic1.L, asic1.S, asic2.L, asic2.S, asic4.L, asic4.S, atp5f1a.L, atp5f1a.S, atp5f1b.L, atp5f1b.S, atp5f1c.L, atp5f1c.S, atp5f1d.L, atp5f1d.S, atp5po.L, atp5po.S, cacna1b.S, cacna1c.S, cacna1i.L, cacna1s.S, cacnb1.L, cacnb1.S, cacnb2.L, cacnb2.S, cacnb3.L,
cacnb3.S, cacnb4.L, cacnb4.S, cacng1.L, cacng1.S, cacng4.L, cacng4.S, cat1.L, chrna1.2.L, chrna1.L, chrna1.S, chrna2.L, chrna2.S, chrna4.L, chrna4.S, chrna7.L, chrna7.S, chrnb1.L, chrnb2.S, chrnb3.L, chrnb3.S, chrnd.L, chrne.L, chrng.L, cnga1.L,
cnga2.L, cnga3.L, grik2.S, grin1.L, grin2a.L, hvcn1.L, hvcn1.S, itpr1.L, itpr1.S, kcna1.L, kcna1.S, kcna10.L, kcna10.S, kcna2.L, kcna2.S, kcna3.L, kcna3.S, kcna4.S, kcna5.L, kcna6.L, kcna6.S, kcna7.L, kcna7.S, kcnab1.L, kcnab1.S,
kcnab2.L, kcnab2.S, kcnab3.L, kcnab3.S, kcnb1.S, kcnb2.S, kcnc1.S, kcnc2.S, kcnc3.L, kcnd1.S, kcnd3.L, kcnd3.S, kcne1.L, kcne2.L, kcne3.S, kcne4.S, kcne5.L, kcnf1.L, kcnf1.S, kcng2.L, kcng2.S, kcng3.L, kcng3.S, kcng4.L, kcng4.S,
kcnh3.L, kcnh4.L, kcnh5.L, kcnh5.S, kcnh6.S, kcnj1.L, kcnj1.S, kcnj10.L, kcnj10.S, kcnj11.L, kcnj11.S, kcnj12.L, kcnj12.S, kcnj13.S, kcnj14.L, kcnj14.S, kcnj15.L, kcnj15.S, kcnj16.L, kcnj16.S, kcnj2.L, kcnj2.S, kcnj21.L, kcnj21.S, kcnj22.L,
kcnj3.S, kcnj5.L, kcnj5.S, kcnj8.L, kcnj8.S, kcnj9.L, kcnk1.L, kcnk1.S, kcnk10.L, kcnk10.S, kcnk13.L, kcnk13.S, kcnk15.L, kcnk15.S, kcnk16.L, kcnk2.L, kcnk2.S, kcnk5.S, kcnk6.L, kcnk6.S, kcnk7.L, kcnk9.L, kcnmb1.L, kcnmb1.S, kcnmb3.L,
kcnmb3.S, kcnmb4.L, kcnmb4.S, kcnn1.S, kcnn2.L, kcnn2.S, kcnn3.L, kcnn3.S, kcnn4.L, kcnq1.L, kcnq1.S, kcnq2.L, kcnq4.S, kcns1.L, kcns3.S, kcnv1.L, kcnv2.L, mcu.L, mcu.S, mcub.L, mcub.S, ncs1.L, orai1.S, otop1.2.L, otop1.S,
otop2.S, otop3.L, p2rx1.L, p2rx2.L, p2rx4.L, p2rx5.L, p2rx5.S, p2rx7.L, ryr1.L, ryr3.L, scnn1a.L, scnn1a.S, scnn1b.L, scnn1b.S, scnn1d.L, scnn1g.L, scnn1g.S, snap25.L, snap25.S, tmco1.S, tmem37.L, tmem37.S, tmem38a.L, tmem38a.S, tmem38b.L,
tmem38b.S, tmem63a.L, tmem63a.S, tmem63b.L, tmem63b.S, tmem63c.L, tpcn1.L, trpc1.L, trpc1.S, trpc4.L, trpc5.L, trpc5.S, trpv1.L, trpv1.S, trpv5.L, trpv6.L, XB5813854.L

Identifier: GO:0005261
Synonyms: cation diffusion facilitator activity
Parent terms: is a monoatomic ion channel activity; is a monoatomic cation transmembrane transporter activity
Child terms with annotated genes: calcium channel activity (43); potassium channel activity (117); sodium channel activity (19); proton channel activity (16); voltage-gated monoatomic cation channel activity (104); ligand-gated monoatomic cation channel activity (88)
